embryonic organ development
Homo sapiens, miEAA, miRPathDB GO Biological process mature

microRNAs (42):
- hsa-miR-376c-3p
- hsa-miR-203a-3p
- hsa-miR-205-5p
- hsa-miR-22-3p
- hsa-miR-381-3p
- hsa-miR-223-3p
- hsa-miR-200a-3p
- hsa-miR-200c-3p
- hsa-miR-200b-3p
- hsa-miR-206
- hsa-miR-128-1-5p
- hsa-miR-184
- hsa-miR-133b
- hsa-miR-429
- hsa-miR-29b-3p
- hsa-miR-339-3p
- hsa-miR-624-3p
- hsa-miR-101-3p
- hsa-miR-4666a-3p
- hsa-miR-133a-5p
- hsa-miR-30b-5p
- hsa-miR-140-5p
- hsa-miR-125b-5p
- hsa-miR-324-3p
- hsa-miR-199a-5p
- hsa-miR-744-5p
- hsa-miR-300
- hsa-miR-141-3p
- hsa-miR-219a-5p
- hsa-miR-29b-1-5p
- hsa-miR-5003-5p
- hsa-miR-451a
- hsa-miR-185-5p
- hsa-miR-9-5p
- hsa-miR-27a-3p
- hsa-miR-199a-3p
- hsa-miR-145-5p
- hsa-miR-21-5p
- hsa-miR-196b-5p
- hsa-miR-138-5p
- hsa-miR-9-3p
- hsa-miR-378a-3p
